# actin filament uncapping

Organism: Homo sapiens
Source: Gene Ontology annotations
Aspect: biological process
Evidence codes: IMP mutant phenotype

The removal of capping protein from the end of actin filaments to free the ends for addition, exchange or removal of further actin subunits.

Genes annotated directly (1):
- ACTN2 (actinin alpha 2): involved in, IMP PMID:25433700

Further genes annotated to more specific terms (1):
CARMIL1

Identifier: GO:0051695
Synonyms: F-actin uncapping
Parent terms: is a positive regulation of actin filament depolymerization
Child terms with annotated genes: barbed-end actin filament uncapping (1)
